Organism: Danio rerio
Source: FishEnrichr library Phenotype GeneRIF
Set type: genes linked to the term through PubMed papers that mention both

Genes (10):
acvr1l, and1, bmp1l, chrd, krt18a.1, tll1, twsg1b, wnt9b, wwtr1, yap1

Gene list: dorsal fin morphogenesis
